microRNA set: negative regulation of phospholipid biosynthetic process
Species: Homo sapiens
Database: miEAA, miRPathDB GO Biological process mature

microRNAs (1):
- hsa-miR-29b-3p
